GO term: norepinephrine:sodium symporter activity
Species: Homo sapiens
Database: Gene Ontology annotations
Description: Enables the transfer of a solute or solutes from one side of a membrane to the other according to the reaction: norepinephrine(out) + Na+(out) + Cl-(out) = norepinephrine(in) + Na+(in) + Cl-(in).
Identifier: GO:0005334
Synonyms: levarterenol transporter activity; noradrenaline transporter activity; norepinephrine transmembrane transporter activity; norepinephrine:sodium:chloride symporter activity; sodium/norepinephrine symporter activity
Parent terms: is a monoamine transmembrane transporter activity; is a sodium:chloride symporter activity
Aspect: molecular function
Evidence codes: IBA biological aspect of ancestor; IDA direct assay; IEA electronic annotation; TAS traceable author statement

Genes annotated directly (3):
- SLC6A3 (solute carrier family 6 member 3): enables, IEA
- SLC6A2 (solute carrier family 6 member 2): enables, IDA PMID:11875370; IDA PMID:2008212; TAS PMID:2008212; IDA PMID:8125921; 3 more
- SLC22A1 (solute carrier family 22 member 1): enables, IEA
